pilomatrixoma
Xenopus laevis, Alliance of Genome Resources disease annotations

A tumor composed of cells resembling those of the hair matrix, which undergo 'mummification' and may calcify. It is a relatively uncommon tumor, which may occur at any age from infancy. The majority of patients are under 20, and females are affected more than males. The lesion is usually a solitary deep dermal or subcutaneous tumor 3-30 mm in diameter, situated in the head, neck, or upper extremity. (From Rook et al., Textbook of Dermatology, 4th ed, p2401)

Identifier: DOID:5374
Synonyms: benign pilomatricoma; benign pilomatrixoma; Calcifying Epithelioma of Malherbe; Epithelioma Calcificans Of Malherbe; Malherbe calcifying epithelioma; pilomatricoma
Parent terms: is a hair follicle neoplasm; is a Basal Cell Neoplasms
Evidence codes: IEA electronic annotation

Associated genes (2):
- ctnnb1.L (catenin beta 1 L homeolog): implicated via orthology, IEA based on CTNNB1 (Hsa)
- ctnnb1.S (catenin beta 1 S homeolog): implicated via orthology, IEA based on CTNNB1 (Hsa)
